# TCF12-related craniosynostosis

Organism: Homo sapiens
Source: GenCC gene-disease validity submissions

Genes (1):
- TCF12 (transcription factor 12): definitive (autosomal dominant, ClinGen) PMID:23354436 PMID:24736737; strong (autosomal dominant, Genomics England PanelApp); strong (autosomal dominant, Labcorp Genetics (formerly Invitae)) PMID:23354436 PMID:24736737; strong (autosomal dominant, PanelApp Australia) PMID:23354436 PMID:32620954; 2 more

Identifier: MONDO:0014128
